Organism: Homo sapiens
Source: ChEA3, GTEx co-expression library
Content: the 300 genes whose expression follows the factor's most closely across GTEx samples

Co-expressed genes (300):
DRGX, HOXB5, HOXB7, HOXB6, TRAK2, GLRA1, LINC00323, MBP, UGT8, HAPLN2, TBC1D12, SLC6A5, NMS, LINC01549, CNTNAP4, MOBP, SYNJ2, HOXD1, PKP4, PAQR6, FNTB, SKOR2, GJC2, CLDND1, FA2H,
CDK18, MTMR10, MVB12B, LMX1B, MAG, NPPC, BCAS1, NKAIN2, HAGLR, LINC01445, MOG, TNFRSF21, DPYSL5, LRRC63, ERMN, SLC5A11, PACS2, C22orf46P, PACC1, LHPP, RAPGEF5, SLAIN1, ANLN, PRRG1, NKX2-2,
S100B, CHADL, NKX6-2, SAP18, GFAP, AGPAT4, TMEM144, SEPTIN8, JPT2, TACR3, CTNNA3, CARNS1, TP53INP2, KCNQ1DN, ZNF664, STMN4, RASSF2, NIPA1, KLK6, GMFB, FMNL2, TAFA4, TMEM151A, SEMA4D, RBM11,
PAQR8, HOXA5, PLP1, SLC44A1, EPB41L3, FEZ1, GAL3ST1, ENPP2, SIRT2, RNF13, MARCKSL1, DTX4, PAQR4, TF, GPR62, CNTN2, APLP1, SIGLEC8, SEMA6A, NMUR2, ANKRD40, SPP1, GPR37, TREM2, LINC01310,
CMTM5, PLEKHB1, P2RY12, FGFR2, ZNF326, SVIP, DTNB, DYNC1LI2, KIF5B, MOB3B, PLAAT3, ST18, LINC00609, DBNDD2, PAX2, LANCL1, HOXA2, AIF1L, SPOCK3, SNORC, GNAI1, ZEB2, ARHGAP22, MAP7, TUBA1A,
ENPP6, BOK, TMEM255A, EDIL3, B3GAT2, FNTA, PEX5L, C21orf91, LMCD1-AS1, NIFK-AS1, FAM124A, STXBP3, MTURN, LRRC8D, CNP, PEA15, USH1C, SPTLC2, LINC00639, TMTC4, ADIPOR2, LLGL1, TRIM41, MAP4, BHLHE41,
ARRDC4, OR9A2, ZDHHC14, ABCA2, LINC01736, TMEM139, LMBRD1, PIP4K2A, PAFAH1B2, HOXB3, LINC01315, ENOPH1, CPNE2, SCIN, WNK1, SLC35A5, PRLH, LINC00940, EVI2A, DYNC1I2, TMEM63A, CNDP1, NACAD, SNX24, SERINC1,
ANP32B, MYRF, LINC01877, HOXA4, PDE8A, TMEM59, FAM222A, FBXL19-AS1, PGPEP1, TRPV5, CENPB, C10orf90, ROM1, CA14, PCSK6, ZCRB1, DSCAML1, CNTNAP2, MDGA2, CLDN11, PSEN1, ERMP1, MAP6D1, DPY19L1, VAMP3,
DNAJC15, ZFYVE16, GNPTG, RASGRP3, TMEM278, LINC01630, NAP1L6P, C18orf32, TBCB, HCG23, SELENOP, LINC01159, KIF6, ADARB2-AS1, ZNF536, PGRMC1, SHTN1, ARHGAP12, ACER3, LUZP2, PADI2, DBX2, BDNF-AS, KCNJ1, CDK2AP1,
FAHD2CP, POT1-AS1, LINC03122, LRRC55, HOXB9, FGF14-AS2, GPR151, TMIGD3, PMP2, HOXA-AS3, CRYL1, CLEC9A, SFT2D1, SLC6A9, SEC14L5, RNF141, SRP14-DT, FSD1L, LINC02226, FAM13C, ST6GALNAC3, TRIM2, PXK, HOXB2, TMEM72,
ELOVL7, ZCCHC17, BACE1, CDH16, TTYH2, LINC01978, ADARB2, ENPP4, CLN8, NBPF1, SLC48A1, ARL8A, KCNQ1-AS1, SYPL1, RHOU, OSBPL1A, PAIP2B, TMEM230, GPR34, GDF1, FAM107B, NIPSNAP3A, CABCOCO1, GPM6B, PTP4A2,
CCDC90B, FRYL, KIDINS220, SKAP2, VTI1B, TMC7, VASH1, LINC00459, RNF220, KLHL32, KCNJ10, NUDCD2, SH3TC2, SALL3, QKI, NMBR, EBF3, RFTN2, LINC02182, KLHL4, PRR5L, FXYD2, ZNF708, DNER, FAM171A1

Transcription factor: HOXB8 (homeobox B8)
